Organism: Rattus norvegicus
Source: miRDB v6.0
Method: targets predicted by MirTarget, scored from 50 to 100; a score above 80 is most likely real

Predicted targets, score 80 to 90 (22):
Atp8b1, Ccnj, Cd247, Dis3l2, Dock8, Elavl1, Erich4, Fbxo30, Fundc2b, Gpr22, Ildr1, Lrrtm2, Riok3, Slc26a6, Srd5a1, Stk17b, Tmem177, Tnpo1, Txlnb, Ube3a, Usp29, Vash2

Predicted targets, score 90 to 100 (8):
- Rad51 (RAD51 recombinase)
- Gphn (gephyrin)
- Gimap7 (GTPase, IMAP family member 7)
- Tnrc6b (trinucleotide repeat containing adaptor 6B)
- Ppp4r3b (protein phosphatase 4, regulatory subunit 3B)
- Memo1 (mediator of cell motility 1)
- Rbfox1 (RNA binding fox-1 homolog 1)
- Slc17a3 (solute carrier family 17 member 3)

microRNA: rno-miR-214-5p
